microRNA set: GO0000445 tho complex part of transcription export complex
Species: Homo sapiens
Database: miEAA, miRWalk GO mature

microRNAs (15):
hsa-let-7b-5p hsa-let-7f-5p hsa-miR-1180-3p hsa-miR-124-3p hsa-miR-155-5p hsa-miR-183-5p hsa-miR-186-5p hsa-miR-21-5p hsa-miR-218-5p hsa-miR-26b-5p hsa-miR-30a-3p hsa-miR-34a-5p hsa-miR-615-3p hsa-miR-877-3p hsa-miR-98-5p
